Organism: Rattus norvegicus
Source: Rat Genome Database disease ontology annotations
Evidence codes: ISO sequence orthology

Genes annotated directly (1):
- Kif22 (kinesin family member 22): ISO from OMIM; ISO from ClinVar PMID:22152677

Disease: spondyloepimetaphyseal dysplasia with joint laxity type 2
A spondyloepimetaphyseal dysplasia with joint laxity characterized by short stature, distinctive midface retrusion, progressive knee malalignment, generalized ligamentous laxity, multiple joint dislocations, and mild spinal deformity that has material basis in heterozygous mutation in KIF22 on chromosome 16p11.2.
Identifier: DOID:0112199
Synonyms: KIF22-related condition; SEMDJL2; SEMD-MD; spondyloepimetaphyseal dysplasia with joint laxicity, Hall type; spondyloepimetaphyseal dysplasia with joint laxity, Hall type; spondyloepimetaphyseal dysplasia with joint laxity, leptodactylic type
Parent terms: is a autosomal dominant disease; is a spondyloepimetaphyseal dysplasia with joint laxity
